Organism: Homo sapiens
Source: Harmonizome dataset Pathway Commons Protein-Protein Interactions
Set type: interacting protein
Association: protein-protein associations from low-throughput or high-throughput protein-protein interaction data
Measurement: association by data aggregation

Genes (47):
- ABCC4 (ATP binding cassette subfamily C member 4 (PEL blood group))
- ADGRL4 (adhesion G protein-coupled receptor L4)
- ATP1B3 (ATPase Na+/K+ transporting subunit beta 3)
- ATP6V0A2 (ATPase H+ transporting V0 subunit a2)
- BSG (basigin (Ok blood group))
- CD40 (CD40 molecule)
- CD47 (CD47 molecule)
- CD59 (CD59 molecule (CD59 blood group))
- CD63 (CD63 molecule)
- CLDND1 (claudin domain containing 1)
- CREB3 (cAMP responsive element binding protein 3)
- EMP1 (epithelial membrane protein 1)
- EMP3 (epithelial membrane protein 3 (MAM blood group))
- FAP (fibroblast activation protein alpha)
- GLMP (glycosylated lysosomal membrane protein)
- HGSNAT (heparan-alpha-glucosaminide N-acetyltransferase)
- ICAM2 (intercellular adhesion molecule 2)
- IL13RA2 (interleukin 13 receptor subunit alpha 2)
- LAMP1 (lysosome associated membrane protein 1)
- LAMP2 (lysosome associated membrane protein 2)
- LNPEP (leucyl and cystinyl aminopeptidase)
- MPZL1 (myelin protein zero like 1)
- MPZL2 (myelin protein zero like 2)
- NPC1 (NPC intracellular cholesterol transporter 1)
- NPTN (neuroplastin)
- PACC1 (proton activated chloride channel 1)
- PLPP2 (phospholipid phosphatase 2)
- PRNP (prion protein (Kanno blood group))
- PTPRJ (protein tyrosine phosphatase receptor type J)
- SCARB2 (scavenger receptor class B member 2)
- SLC11A2 (solute carrier family 11 member 2)
- SLC12A2 (solute carrier family 12 member 2)
- SLC15A4 (solute carrier family 15 member 4)
- SLC36A4 (solute carrier family 36 member 4)
- SLC3A2 (solute carrier family 3 member 2)
- SLC43A3 (solute carrier family 43 member 3)
- SLC46A1 (solute carrier family 46 member 1)
- SLC7A1 (solute carrier family 7 member 1)
- SLC9A7 (solute carrier family 9 member A7)
- SLCO3A1 (solute carrier organic anion transporter family member 3A1)
- SPPL2A (signal peptide peptidase like 2A)
- SYPL1 (synaptophysin like 1)
- TMEM181 (transmembrane protein 181)
- TMEM87A (transmembrane protein 87A)
- TSPAN3 (tetraspanin 3)
- UBC (ubiquitin C)
- WHR1 (winged helix repair factor 1)

Set: SLC29A1
solute carrier family 29 (equilibrative nucleoside transporter), member 1. This gene is a member of the equilibrative nucleoside transporter family. The gene encodes a transmembrane glycoprotein that localizes to the plasma and mitochondrial membranes and mediates the cellular uptake of nucleosides from the surrounding medium. The protein is categorized as an equilibrative (as opposed to concentrative) transporter that is sensitive to inhibition by nitrobenzylthioinosine (NBMPR). Nucleoside transporters are required for nucleotide synthesis in cells that lack de novo nucleoside synthesis pathways, and are also necessary for the uptake of cytotoxic nucleosides used for cancer and viral chemotherapies. Multiple alternatively spliced variants, encoding the same protein, have been found for this gene. [provided by RefSeq, Jul 2008] (NCBI Entrez Gene Database, 2030)
Link: http://www.ncbi.nlm.nih.gov/gene/2030
